Organism: Drosophila melanogaster
Source: Alliance of Genome Resources disease annotations
Evidence codes: IEA electronic annotation

Associated genes (2):
- salm (spalt major): implicated via orthology, IEA based on SALL4 (Hsa)
- salr (spalt-related): implicated via orthology, IEA based on SALL4 (Hsa)

Disease: IVIC syndrome
A syndrome characterized by radial ray defect of variable severity, mixed congenital hearing loss, mild thrombocytopenia, and external ophthalmoplegia that has material basis in heterozygous mutation in the SALL4 gene on chromosome 20q13.2.
Identifier: DOID:0111381
Synonyms: Instituto Venezolano de Investigaciones Cientificas syndrome; oculo-oto-radial syndrome; oculootoradial syndrome; OORS; radial ray defects, hearing impairment, external ophthalmoplegia, and thrombocytopenia
Parent terms: is a autosomal dominant disease; is a imperforate anus; is a thrombocytopenia; is a syndrome; is a ophthalmoplegia; is a Congenital Hand Deformities; is a Bilateral Hearing Loss
